Organism: Homo sapiens
Source: Human Protein Atlas (part 1 of 2)

Genes (1218):
- INHA: (cell type enhanced, 105.5 nCPM)
- UCP1: (cell type enhanced, 5.1 nCPM)
- ESCO2: (cell type enhanced, 42.1 nCPM)
- RPS10-NUDT3: (cell type enhanced, 30.6 nCPM)
- TMEM65: (cell type enhanced, 391.5 nCPM)
- ZSCAN1: (cell type enhanced, 29.9 nCPM)
- ENSG00000285868: (cell type enhanced, 103.1 nCPM)
- MRPS25: (cell type enhanced, 142.4 nCPM)
- HRNR (hornerin): (cell type enhanced, 15.5 nCPM)
- CSRNP2: (cell type enhanced, 105.5 nCPM)
- ENSG00000269026: (cell type enhanced, 61.5 nCPM)
- NECAP1: (cell type enhanced, 18.8 nCPM)
- MT1HL1: (cell type enhanced, 2.7 nCPM)
- TMEM8B: (cell type enhanced, 79.4 nCPM)
- NLRP11: (cell type enhanced, 4.4 nCPM)
- COL6A6: (cell type enhanced, 138.0 nCPM)
- LRRC14B: (group enriched, 9.6 nCPM)
- ANGPTL2: (cell type enhanced, 61.4 nCPM)
- SORBS2: (cell type enhanced, 3781.8 nCPM)
- TMPRSS9: (cell type enhanced, 30.4 nCPM)
- APOBEC4: (cell type enhanced, 28.8 nCPM)
- RGS21: (cell type enhanced, 5.6 nCPM)
- HCRTR1: (cell type enhanced, 22.2 nCPM)
- DDHD2: (cell type enhanced, 165.6 nCPM)
- NRIP2: (cell type enhanced, 41.6 nCPM)
- RBM20: (cell type enriched, 2187.7 nCPM)
- FBXW8: (cell type enhanced, 347.1 nCPM)
- B3GLCT: (cell type enhanced, 115.4 nCPM)
- IGSF23 (immunoglobulin superfamily member 23): (cell type enhanced, 16.3 nCPM)
- SLCO5A1: (cell type enhanced, 133.8 nCPM)
- C6: (cell type enhanced, 76.3 nCPM)
- SPMIP2: (group enriched, 257.9 nCPM)
- SATL1: (cell type enhanced, 21.0 nCPM)
- CHRM2 (cholinergic receptor muscarinic 2): (cell type enhanced, 545.5 nCPM)
- ABCC9: (cell type enhanced, 233.0 nCPM)
- GLRX: (cell type enhanced, 654.1 nCPM)
- TRIQK: (cell type enhanced, 178.0 nCPM)
- POLR3B: (cell type enhanced, 93.6 nCPM)
- POPDC1: (cell type enhanced, 46.0 nCPM)
- ERICH6B (glutamate rich 6B): (cell type enhanced, 37.0 nCPM)
- CABP7: (cell type enhanced, 7.4 nCPM)
- PRSS48: (cell type enhanced, 174.1 nCPM)
- TMEM184A: (cell type enhanced, 166.2 nCPM)
- HARBI1: (cell type enhanced, 92.7 nCPM)
- LCLAT1: (cell type enhanced, 322.1 nCPM)
- RHOA: (cell type enhanced, 98.6 nCPM)
- CD300LG: (cell type enhanced, 21.6 nCPM)
- ENTPD3: (cell type enhanced, 88.7 nCPM)
- ACTA1: (cell type enhanced, 88.8 nCPM)
- SLC27A6: (cell type enhanced, 342.4 nCPM)
- ECHDC3: (cell type enhanced, 108.2 nCPM)
- ENSG00000288671: (group enriched, 21.3 nCPM)
- SRPK3: (cell type enhanced, 16.6 nCPM)
- GINS3: (cell type enhanced, 65.7 nCPM)
- NT5C1A: (cell type enhanced, 12.7 nCPM)
- PLPP3: (cell type enhanced, 301.3 nCPM)
- TMEM71: (cell type enhanced, 326.0 nCPM)
- H3C6: (cell type enhanced, 11.1 nCPM)
- DOK7 (docking protein 7): (cell type enhanced, 16.4 nCPM)
- CDH2: (cell type enhanced, 1145.4 nCPM)
- NFXL1 (nuclear transcription factor, X-box binding like 1): (cell type enriched, 987.6 nCPM)
- GM2A (ganglioside GM2 activator): (cell type enhanced, 107.4 nCPM)
- IP6K3: (group enriched, 70.2 nCPM)
- PEX1: (cell type enhanced, 158.4 nCPM)
- INKA2: (cell type enhanced, 228.3 nCPM)
- LRRC19: (cell type enhanced, 28.0 nCPM)
- SLC25A30: (cell type enhanced, 43.0 nCPM)
- IFT46: (cell type enhanced, 80.5 nCPM)
- PTGES3L-AARSD1: (group enriched, 23.8 nCPM)
- ARMCX5-GPRASP2: (cell type enhanced, 9.2 nCPM)
- DONSON: (group enriched, 513.7 nCPM)
- FAM151A: (group enriched, 233.8 nCPM)
- KLHL30: (group enriched, 8.5 nCPM)
- RCAN2: (cell type enhanced, 1680.4 nCPM)
- BCL2L12: (cell type enhanced, 66.8 nCPM)
- CMSS1: (cell type enhanced, 1947.7 nCPM)
- ENSG00000285982: (cell type enhanced, 71.6 nCPM)
- MTX1: (cell type enhanced, 19.4 nCPM)
- SPDYE5: (cell type enhanced, 39.2 nCPM)
- ICMT: (cell type enhanced, 98.3 nCPM)
- ENTHD1: (cell type enhanced, 227.0 nCPM)
- E2F8: (cell type enhanced, 52.6 nCPM)
- SMPX: (group enriched, 98.9 nCPM)
- RAD9A: (cell type enhanced, 274.3 nCPM)
- GNAT2: (cell type enhanced, 116.3 nCPM)
- ZNF696: (cell type enhanced, 15.0 nCPM)
- RBPMS2: (cell type enhanced, 46.5 nCPM)
- UTP15: (cell type enhanced, 54.4 nCPM)
- C4orf54: (cell type enhanced, 7.5 nCPM)
- SIAE: (cell type enhanced, 92.2 nCPM)
- KCNIP2: (cell type enhanced, 61.3 nCPM)
- ENSG00000258728: (cell type enhanced, 2.4 nCPM)
- PAQR3: (cell type enhanced, 171.8 nCPM)
- SPIN2A (spindlin family member 2A): (cell type enhanced, 3.0 nCPM)
- GCNT7: (cell type enhanced, 54.5 nCPM)
- NEIL1: (cell type enhanced, 119.0 nCPM)
- GPAT3: (cell type enhanced, 281.0 nCPM)
- PLEKHN1: (cell type enhanced, 132.4 nCPM)
- GDAP1L1: (cell type enhanced, 128.5 nCPM)
- NEK9: (cell type enhanced, 184.3 nCPM)
- CHN2: (cell type enhanced, 701.2 nCPM)
- SLC23A1: (cell type enhanced, 8.3 nCPM)
- ENSG00000267001: (cell type enhanced, 6.2 nCPM)
- SPESP1: (cell type enhanced, 43.7 nCPM)
- DTNA: (cell type enhanced, 993.4 nCPM)
- TACC2: (cell type enhanced, 929.3 nCPM)
- ENSG00000257411: (cell type enhanced, 31.7 nCPM)
- DDX60L: (group enriched, 3361.1 nCPM)
- ENSG00000267168: (group enriched, 308.4 nCPM)
- PCDH7: (cell type enhanced, 920.8 nCPM)
- DMD: (cell type enhanced, 6295.2 nCPM)
- ACSBG1: (cell type enhanced, 118.5 nCPM)
- PIGB: (cell type enhanced, 131.7 nCPM)
- IRX6: (cell type enhanced, 34.6 nCPM)
- ACSS3 (acyl-CoA synthetase short chain family member 3): (cell type enhanced, 303.7 nCPM)
- RGPD3 (RANBP2 like and GRIP domain containing 3): (cell type enhanced, 7.8 nCPM)
- ABCB9 (ATP binding cassette subfamily B member 9): (cell type enhanced, 274.3 nCPM)
- UBE2QL1 (ubiquitin conjugating enzyme E2 QL1): (cell type enhanced, 40.8 nCPM)
- IFNK: (group enriched, 3.2 nCPM)
- C5orf46: (cell type enhanced, 43.9 nCPM)
- SPDYE1: (cell type enhanced, 68.5 nCPM)
- MBD3L3: (cell type enhanced, 5.5 nCPM)
- MYL3: (group enriched, 342.0 nCPM)
- DUXB: (cell type enhanced, 8.7 nCPM)
- EDC4: (cell type enhanced, 11.1 nCPM)
- TCP11L2 (t-complex 11 like 2): (cell type enhanced, 151.5 nCPM)
- PIGF: (cell type enhanced, 290.4 nCPM)
- DNAJC5G: (cell type enhanced, 30.6 nCPM)
- ZNF20: (cell type enhanced, 32.2 nCPM)
- ZNF221: (cell type enhanced, 10.7 nCPM)
- PAM (peptidylglycine alpha-amidating monooxygenase): (cell type enhanced, 905.1 nCPM)
- MFSD2B: (cell type enhanced, 42.9 nCPM)
- ADAMTS7: (cell type enhanced, 73.9 nCPM)
- BCL6-AS1 (BCL6 antisense RNA 1): (group enriched, 337.8 nCPM)
- GBE1: (cell type enhanced, 621.0 nCPM)
- C1orf167: (cell type enhanced, 99.9 nCPM)
- ZNF875: (cell type enhanced, 321.7 nCPM)
- KCNJ13: (cell type enhanced, 62.9 nCPM)
- EDNRA: (cell type enhanced, 83.6 nCPM)
- DNAJC14: (group enriched, 22.0 nCPM)
- MYH6: (cell type enriched, 974.1 nCPM)
- RAP2C: (cell type enhanced, 180.4 nCPM)
- INPP4B: (cell type enhanced, 881.1 nCPM)
- TSFM: (cell type enhanced, 29.4 nCPM)
- PDZD2: (cell type enhanced, 875.8 nCPM)
- POLR3H: (cell type enhanced, 168.7 nCPM)
- DDO: (cell type enhanced, 52.2 nCPM)
- CORO6: (cell type enhanced, 74.8 nCPM)
- ENSG00000287856: (cell type enhanced, 76.4 nCPM)
- GPA33: (cell type enhanced, 797.4 nCPM)
- SLC28A2: (cell type enhanced, 56.7 nCPM)
- AGBL3: (cell type enhanced, 276.5 nCPM)
- GGCX: (cell type enhanced, 193.6 nCPM)
- PRKN: (cell type enhanced, 1330.4 nCPM)
- GJB7: (cell type enhanced, 32.9 nCPM)
- NTMT2: (cell type enhanced, 11.8 nCPM)
- ZNF593OS: (cell type enhanced, 40.7 nCPM)
- COG8: (cell type enhanced, 43.4 nCPM)
- ZFP3: (cell type enhanced, 31.4 nCPM)
- ADAM23: (cell type enhanced, 167.4 nCPM)
- VIPR2: (cell type enhanced, 132.2 nCPM)
- MSRB3: (cell type enhanced, 309.4 nCPM)
- POTEA: (cell type enhanced, 2.0 nCPM)
- ENSG00000285304: (cell type enhanced, 4.3 nCPM)
- SLC25A27: (cell type enhanced, 162.7 nCPM)
- PKD1L2: (cell type enhanced, 42.9 nCPM)
- DISC1: (cell type enhanced, 3199.9 nCPM)
- GALNT17: (cell type enhanced, 729.8 nCPM)
- XRCC3: (cell type enhanced, 122.9 nCPM)
- ZSCAN32: (cell type enhanced, 83.8 nCPM)
- KLHL10 (kelch like family member 10): (cell type enhanced, 66.7 nCPM)
- GARNL3: (cell type enhanced, 221.4 nCPM)
- H3C13: (cell type enhanced, 2.7 nCPM)
- DEPDC4: (cell type enhanced, 38.4 nCPM)
- UTS2: (cell type enhanced, 29.5 nCPM)
- ENSG00000290183: (cell type enhanced, 19.3 nCPM)
- NUTM2B: (cell type enhanced, 5.0 nCPM)
- MMRN2: (cell type enhanced, 22.8 nCPM)
- ICA1: (cell type enhanced, 352.3 nCPM)
- ZDHHC15: (cell type enhanced, 86.0 nCPM)
- NFYC: (cell type enhanced, 281.0 nCPM)
- TNFSF12: (cell type enhanced, 4.5 nCPM)
- FAR2: (cell type enhanced, 713.9 nCPM)
- TCHP: (cell type enhanced, 253.5 nCPM)
- ABHD14A: (cell type enriched, 579.2 nCPM)
- TMEM266: (cell type enhanced, 147.4 nCPM)
- CPSF4L: (cell type enhanced, 5.5 nCPM)
- LRRN4: (cell type enhanced, 29.9 nCPM)
- LIN9: (cell type enhanced, 91.6 nCPM)
- ENSG00000285827: (group enriched, 17.6 nCPM)
- ACTN2: (group enriched, 1857.8 nCPM)
- TMEM116: (cell type enhanced, 241.0 nCPM)
- MYLK4: (cell type enhanced, 78.8 nCPM)
- HEATR4 (HEAT repeat containing 4): (cell type enhanced, 141.9 nCPM)
- MOCS1: (cell type enhanced, 28.4 nCPM)
- ASB11: (cell type enhanced, 91.8 nCPM)
- AKAP5 (A-kinase anchoring protein 5): (cell type enhanced, 28.2 nCPM)
- ENSG00000257390: (cell type enhanced, 17.2 nCPM)
- CDC40: (cell type enhanced, 315.9 nCPM)
- B3GALT9: (cell type enhanced, 60.7 nCPM)
- MYOM3: (group enriched, 227.0 nCPM)
- NCBP2L: (cell type enhanced, 9.0 nCPM)
- TMEM164: (cell type enhanced, 437.4 nCPM)
- ALPK3 (alpha kinase 3): (cell type enhanced, 219.0 nCPM)
- RB1CC1: (cell type enhanced, 716.1 nCPM)
- ZNF614 (zinc finger protein 614): (cell type enhanced, 37.5 nCPM)
- FAM227B: (cell type enhanced, 614.6 nCPM)
- SMYD1: (group enriched, 350.5 nCPM)
- ENSG00000286268: (cell type enhanced, 8.9 nCPM)
- CHPF2: (cell type enhanced, 128.9 nCPM)
- GGPS1: (cell type enhanced, 197.6 nCPM)
- FSIP2: (cell type enhanced, 187.4 nCPM)
- ENSG00000286221: (cell type enhanced, 17.6 nCPM)
- MPI: (cell type enhanced, 171.3 nCPM)
- ZNF682: (cell type enhanced, 123.8 nCPM)
- CORIN: (cell type enriched, 975.7 nCPM)
- FGF12: (cell type enriched, 9617.8 nCPM)
- KRABD3: (cell type enhanced, 48.2 nCPM)
- C2orf69 (chromosome 2 open reading frame 69): (cell type enhanced, 111.0 nCPM)
- GLRA1: (cell type enhanced, 39.9 nCPM)
- E2F5: (cell type enhanced, 53.7 nCPM)
- NKX2-6 (NK2 homeobox 6): (group enriched, 3.8 nCPM)
- TRIM55: (cell type enhanced, 151.5 nCPM)
- KCNN2: (cell type enhanced, 223.1 nCPM)
- SNRNP35: (cell type enhanced, 159.1 nCPM)
- MYOZ2: (group enriched, 1090.3 nCPM)
- LRRC9: (cell type enhanced, 111.1 nCPM)
- PPARGC1B (PPARG coactivator 1 beta): (cell type enhanced, 230.6 nCPM)
- ASB2: (cell type enhanced, 11.3 nCPM)
- OIP5: (cell type enhanced, 58.8 nCPM)
- MAB21L2 (mab-21 like 2): (cell type enhanced, 5.8 nCPM)
- CASP8 (caspase 8): (cell type enhanced, 381.6 nCPM)
- USP28: (cell type enhanced, 185.0 nCPM)
- ITGB3BP: (cell type enhanced, 1191.7 nCPM)
- ZNF700: (cell type enhanced, 2.9 nCPM)
- OXSM: (group enriched, 268.3 nCPM)
- ALPK2 (alpha kinase 2): (group enriched, 373.6 nCPM)
- FAM47E-STBD1: (cell type enhanced, 72.6 nCPM)
- PPP1R42: (cell type enhanced, 136.9 nCPM)
- JMJD7-PLA2G4B: (cell type enhanced, 1.4 nCPM)
- ZNF45: (cell type enhanced, 40.2 nCPM)
- EME2: (group enriched, 810.7 nCPM)
- MFAP2: (cell type enhanced, 2.4 nCPM)
- MYLK3: (cell type enhanced, 347.0 nCPM)
- FANCA (FA complementation group A): (cell type enhanced, 85.8 nCPM)
- CASP12: (cell type enhanced, 18.0 nCPM)
- CSGALNACT1: (cell type enhanced, 755.4 nCPM)
- DEFB125: (group enriched, 6.8 nCPM)
- ENSG00000265118: (cell type enhanced, 8.4 nCPM)
- ENSG00000261717: (cell type enhanced, 32.8 nCPM)
- JMJD4: (cell type enhanced, 76.1 nCPM)
- ARHGEF39: (cell type enhanced, 125.2 nCPM)
- ANKRD34A (ankyrin repeat domain 34A): (cell type enhanced, 6.8 nCPM)
- IL18BP: (cell type enhanced, 63.2 nCPM)
- PEX12: (cell type enhanced, 15.1 nCPM)
- FYB2: (cell type enhanced, 234.1 nCPM)
- ENSG00000283809: (cell type enhanced, 3.4 nCPM)
- ZC2HC1C (zinc finger C2HC-type containing 1C): (cell type enhanced, 302.0 nCPM)
- TWF2: (cell type enhanced, 15.0 nCPM)
- RAB33B: (cell type enhanced, 89.4 nCPM)
- ZNF76: (cell type enhanced, 135.5 nCPM)
- MASP2: (cell type enhanced, 256.9 nCPM)
- ZACN (zinc activated ion channel): (group enriched, 56.1 nCPM)
- SLC2A4: (cell type enhanced, 4.6 nCPM)
- NPIPB11: (cell type enhanced, 128.7 nCPM)
- ENSG00000283208: (cell type enhanced, 59.2 nCPM)
- ILDR2 (immunoglobulin like domain containing receptor 2): (cell type enhanced, 128.8 nCPM)
- SYT9: (cell type enhanced, 177.6 nCPM)
- LTBP1: (cell type enhanced, 495.6 nCPM)
- CLDN20: (cell type enhanced, 87.3 nCPM)
- ATP2A2: (cell type enhanced, 1387.6 nCPM)
- TXNL4B: (group enriched, 490.6 nCPM)
- GDF9: (group enriched, 81.6 nCPM)
- INSL6: (cell type enhanced, 186.3 nCPM)
- WDR83 (WD repeat domain 83): (cell type enhanced, 85.7 nCPM)
- CSTF2T: (cell type enhanced, 42.9 nCPM)
- PFN2: (cell type enhanced, 63.0 nCPM)
- IFT70B (intraflagellar transport 70B): (cell type enhanced, 17.4 nCPM)
- ZNF549: (cell type enhanced, 136.2 nCPM)
- TMED7-TICAM2: (cell type enhanced, 53.2 nCPM)
- MYL7: (group enriched, 56.9 nCPM)
- HECW2: (cell type enhanced, 262.8 nCPM)
- SLC5A6: (cell type enhanced, 71.0 nCPM)
- OBSCN: (cell type enhanced, 1084.5 nCPM)
- PRSS51: (cell type enhanced, 5.4 nCPM)
- ESR2: (cell type enhanced, 389.3 nCPM)
- CXCR6: (cell type enhanced, 50.7 nCPM)
- SPRY3: (cell type enhanced, 743.2 nCPM)
- FANCC: (cell type enhanced, 495.0 nCPM)
- PP2D1: (cell type enhanced, 60.1 nCPM)
- CEP85L: (cell type enhanced, 4033.8 nCPM)
- SYS1: (cell type enhanced, 7.7 nCPM)
- CTNS: (cell type enhanced, 100.7 nCPM)
- ZNF658: (cell type enhanced, 27.3 nCPM)
- PALLD: (cell type enhanced, 2730.0 nCPM)
- NID2: (cell type enhanced, 72.4 nCPM)
- FLCN: (cell type enhanced, 5.1 nCPM)
- ENSG00000268750: (cell type enhanced, 7.9 nCPM)
- OR3A3: (cell type enhanced, 4.9 nCPM)
- ELFN1: (cell type enhanced, 13.8 nCPM)
- ADAMTS15: (cell type enhanced, 32.8 nCPM)
- CDH23: (cell type enhanced, 255.9 nCPM)
- COX10: (cell type enhanced, 191.3 nCPM)
- MTUS2: (cell type enhanced, 1357.5 nCPM)
- MYRIP: (cell type enhanced, 478.0 nCPM)
- NR2C2: (cell type enhanced, 655.0 nCPM)
- VRK2: (cell type enhanced, 578.1 nCPM)
- POT1: (cell type enhanced, 168.4 nCPM)
- FYTTD1: (cell type enhanced, 214.3 nCPM)
- GALNT16: (cell type enhanced, 82.9 nCPM)
- ANKUB1 (ankyrin repeat and ubiquitin domain containing 1): (cell type enhanced, 702.9 nCPM)
- CARD14: (cell type enhanced, 30.1 nCPM)
- POM121: (cell type enhanced, 236.6 nCPM)
- DPY19L2: (cell type enhanced, 519.9 nCPM)
- NUTM2D: (group enriched, 4.5 nCPM)
- ZNF527: (cell type enhanced, 29.2 nCPM)
- OLFML1: (cell type enhanced, 28.9 nCPM)
- ZNF586: (cell type enhanced, 250.0 nCPM)
- SPINK14: (cell type enhanced, 4.3 nCPM)
- CFAP61: (cell type enhanced, 286.5 nCPM)
- IL5: (cell type enhanced, 38.5 nCPM)
- SPATA21: (cell type enhanced, 57.8 nCPM)
- NUTM2G: (cell type enhanced, 21.1 nCPM)
- POLR1C: (cell type enhanced, 205.6 nCPM)
- MYOM1: (group enriched, 1522.1 nCPM)
- ASTE1: (cell type enhanced, 53.5 nCPM)
- SLC29A2: (cell type enhanced, 37.8 nCPM)
- AC007325.2: (cell type enhanced, 13.1 nCPM)
- CCDC18: (cell type enhanced, 319.2 nCPM)
- ZNF227: (cell type enhanced, 62.2 nCPM)
- DPH5: (cell type enhanced, 132.7 nCPM)
- TMLHE: (cell type enhanced, 352.0 nCPM)
- UBE2D4: (cell type enhanced, 99.8 nCPM)
- OR2AP1: (cell type enriched, 1.5 nCPM)
- ARGFX: (cell type enriched, 49.3 nCPM)
- TMEM198: (cell type enhanced, 26.4 nCPM)
- MRAP: (cell type enhanced, 30.0 nCPM)
- RHOXF1P3: (cell type enhanced, 47.3 nCPM)
- LYG1: (cell type enhanced, 27.0 nCPM)
- ALG1L2: (cell type enhanced, 19.1 nCPM)
- MPL: (cell type enhanced, 14.8 nCPM)
- GABRA4 (gamma-aminobutyric acid type A receptor subunit alpha4): (cell type enhanced, 51.5 nCPM)
- FOXH1: (cell type enhanced, 17.1 nCPM)
- TANC1: (cell type enhanced, 557.4 nCPM)
- SMYD2: (cell type enhanced, 192.8 nCPM)
- THAP6: (cell type enhanced, 126.7 nCPM)
- MYO7B: (cell type enhanced, 66.6 nCPM)
- CUTC: (cell type enhanced, 191.1 nCPM)
- ZBTB47 (zinc finger and BTB domain containing 47): (cell type enhanced, 51.8 nCPM)
- CYREN: (cell type enhanced, 196.0 nCPM)
- TSHR: (cell type enhanced, 175.6 nCPM)
- LRRC53: (cell type enriched, 771.9 nCPM)
- GABPB1 (GA binding protein transcription factor subunit beta 1): (cell type enhanced, 177.7 nCPM)
- TOGARAM2: (cell type enhanced, 158.6 nCPM)
- ENSG00000255730: (cell type enhanced, 25.3 nCPM)
- TACR2: (cell type enhanced, 9.7 nCPM)
- OR5K1: (cell type enriched, 9.8 nCPM)
- LYSMD4: (cell type enhanced, 72.4 nCPM)
- GPLD1: (cell type enhanced, 82.9 nCPM)
- XIRP1: (group enriched, 62.0 nCPM)
- PKD2L2: (cell type enhanced, 619.7 nCPM)
- SYT2: (cell type enhanced, 192.8 nCPM)
- SYCP3: (cell type enhanced, 666.7 nCPM)
- ABHD14B: (cell type enhanced, 47.3 nCPM)
- ARHGAP31: (cell type enhanced, 158.4 nCPM)
- ZSCAN22: (cell type enhanced, 6.7 nCPM)
- CIITA: (cell type enhanced, 82.5 nCPM)
- TP53TG5: (cell type enhanced, 144.7 nCPM)
- DLC1: (cell type enhanced, 609.6 nCPM)
- MKRN2OS: (cell type enhanced, 266.7 nCPM)
- CDCA2: (cell type enhanced, 37.3 nCPM)
- SPINK6: (group enriched, 8.7 nCPM)
- ENO3: (cell type enhanced, 212.4 nCPM)
- BMP8A: (cell type enhanced, 27.2 nCPM)
- PERM1: (group enriched, 74.1 nCPM)
- ZSCAN16: (cell type enhanced, 107.3 nCPM)
- ZNF529 (zinc finger protein 529): (cell type enhanced, 110.4 nCPM)
- ZNF497: (cell type enhanced, 3.9 nCPM)
- PLK5: (cell type enhanced, 68.0 nCPM)
- DNAAF19: (cell type enhanced, 7.4 nCPM)
- ENSG00000256514: (cell type enhanced, 8.3 nCPM)
- ZNF571: (cell type enhanced, 144.1 nCPM)
- ARMH4: (cell type enhanced, 485.0 nCPM)
- CHURC1-FNTB: (cell type enhanced, 58.7 nCPM)
- CEP72: (cell type enhanced, 71.5 nCPM)
- CAV3: (cell type enhanced, 40.8 nCPM)
- SLC9C1: (cell type enhanced, 35.6 nCPM)
- EFNA4-EFNA3 (EFNA4-EFNA3 readthrough): (cell type enhanced, 1.2 nCPM)
- C11orf21: (cell type enhanced, 221.8 nCPM)
- DGKG: (cell type enhanced, 422.1 nCPM)
- TAF1D: (cell type enhanced, 549.4 nCPM)
- FLG2: (cell type enhanced, 5.3 nCPM)
- ENSG00000260537: (cell type enhanced, 20.6 nCPM)
- OR5K2: (cell type enriched, 1.8 nCPM)
- FITM2: (cell type enhanced, 36.4 nCPM)
- POMGNT1: (cell type enhanced, 141.7 nCPM)
- ZNF585A: (cell type enhanced, 4.2 nCPM)
- CACNA1H: (cell type enhanced, 33.1 nCPM)
- MYO1H: (cell type enhanced, 38.2 nCPM)
- QRFPR: (cell type enhanced, 7.0 nCPM)
- ADGRF3: (cell type enhanced, 106.8 nCPM)
- NME9: (cell type enhanced, 165.4 nCPM)
- SRRM5: (cell type enhanced, 111.3 nCPM)
- ZNF420: (cell type enhanced, 151.8 nCPM)
- ENSG00000267360: (cell type enhanced, 37.5 nCPM)
- MFSD8: (cell type enriched, 503.3 nCPM)
- AMMECR1: (group enriched, 1501.6 nCPM)
- ZNF383: (cell type enhanced, 60.7 nCPM)
- PROB1: (cell type enhanced, 6.5 nCPM)
- GASK1B: (cell type enhanced, 146.0 nCPM)
- PRR16: (cell type enhanced, 172.6 nCPM)
- DNAH11 (dynein axonemal heavy chain 11): (group enriched, 555.8 nCPM)
- CDCA3: (cell type enhanced, 68.4 nCPM)
- IL1RAPL1: (cell type enhanced, 1773.1 nCPM)
- ACYP1: (cell type enhanced, 140.5 nCPM)
- GART (phosphoribosylglycinamide formyltransferase, phosphoribosylglycinamide synthetase, phosphoribosylaminoimidazole synthetase): (cell type enhanced, 188.8 nCPM)
- KCNIP1: (cell type enhanced, 430.7 nCPM)
- ZDHHC11: (cell type enhanced, 40.9 nCPM)
- CCDC77: (cell type enhanced, 94.9 nCPM)
- AFAP1L1: (cell type enhanced, 61.9 nCPM)
- NUDT13: (cell type enhanced, 154.4 nCPM)
- ZIK1: (cell type enhanced, 20.3 nCPM)
- ABLIM1: (cell type enhanced, 2310.0 nCPM)
- HGS: (cell type enhanced, 160.2 nCPM)
- MAB21L1: (cell type enhanced, 18.3 nCPM)
- ZNF655: (cell type enhanced, 18.4 nCPM)
- METTL21A: (cell type enhanced, 156.9 nCPM)
- FIG4: (cell type enhanced, 119.3 nCPM)
- SBK3: (cell type enhanced, 2.2 nCPM)
- DARS2: (cell type enhanced, 62.7 nCPM)
- DEFB109B (defensin beta 109B): (cell type enhanced, 3.0 nCPM)
- CACNB2: (cell type enhanced, 1929.9 nCPM)
- UTS2B: (cell type enhanced, 89.7 nCPM)
- KCNJ8: (cell type enhanced, 62.3 nCPM)
- GAS2: (cell type enhanced, 227.0 nCPM)
- NCBP1: (cell type enhanced, 202.7 nCPM)
- CMYA5 (cardiomyopathy associated 5): (group enriched, 1720.7 nCPM)
- ENSG00000268643: (cell type enhanced, 8.7 nCPM)
- CSRP3: (group enriched, 327.8 nCPM)
- ATP1A2: (cell type enhanced, 324.0 nCPM)
- FPGT-TNNI3K: (cell type enhanced, 1.9 nCPM)
- EXOSC7: (cell type enhanced, 167.2 nCPM)
- ENSG00000173867: (cell type enhanced, 93.6 nCPM)
- BEST3: (cell type enhanced, 123.1 nCPM)
- CEP85 (centrosomal protein 85): (cell type enhanced, 147.7 nCPM)
- SAMD14: (cell type enhanced, 37.2 nCPM)
- ZNF582: (cell type enhanced, 31.5 nCPM)
- TTLL3: (cell type enhanced, 74.6 nCPM)
- XIRP2 (xin actin binding repeat containing 2): (cell type enhanced, 196.5 nCPM)
- MGLL: (cell type enhanced, 1130.3 nCPM)
- CYP2U1: (cell type enhanced, 113.1 nCPM)
- DNASE1L1: (cell type enriched, 295.6 nCPM)
- NIPSNAP3B: (cell type enhanced, 79.3 nCPM)
- PLN: (cell type enhanced, 166.5 nCPM)
- PVR: (cell type enhanced, 67.5 nCPM)
- TCF24: (group enriched, 72.1 nCPM)
- SORBS1: (cell type enhanced, 2244.5 nCPM)
- SGCG: (cell type enhanced, 423.7 nCPM)
- CTRL: (cell type enhanced, 19.8 nCPM)
- NALF2: (cell type enhanced, 14.4 nCPM)
- DET1: (cell type enhanced, 14.0 nCPM)
- MYBPC3: (cell type enriched, 2429.8 nCPM)
- TICRR: (cell type enhanced, 9.3 nCPM)
- RAPH1: (cell type enhanced, 391.9 nCPM)
- MXD3 (MAX dimerization protein 3): (cell type enhanced, 47.9 nCPM)
- IFT122: (cell type enhanced, 275.9 nCPM)
- MARCHF11: (cell type enhanced, 611.8 nCPM)
- PCDH12: (cell type enhanced, 119.0 nCPM)
- CAV2: (cell type enhanced, 1401.7 nCPM)
- SLC27A1: (cell type enhanced, 136.7 nCPM)
- IL26 (interleukin 26): (cell type enhanced, 8.4 nCPM)
- FLNC: (group enriched, 127.5 nCPM)
- ENSG00000131152: (cell type enhanced, 39.0 nCPM)
- RAG2 (recombination activating 2): (cell type enhanced, 27.0 nCPM)
- MTFR1: (group enriched, 3739.9 nCPM)
- ZSWIM1: (cell type enhanced, 17.3 nCPM)
- ABCD2: (cell type enhanced, 50.3 nCPM)
- EOLA1 (endothelium and lymphocyte associated ASCH domain 1): (cell type enhanced, 103.2 nCPM)
- CYP51A1: (cell type enhanced, 322.6 nCPM)
- CCDC141: (cell type enhanced, 586.3 nCPM)
- SEC22C: (cell type enhanced, 196.2 nCPM)
- KCP: (cell type enhanced, 140.4 nCPM)
- ENSG00000274944: (cell type enhanced, 1.5 nCPM)
- ZNF391: (cell type enhanced, 72.0 nCPM)
- PACRG: (cell type enhanced, 746.7 nCPM)
- ENSG00000282278: (cell type enhanced, 488.6 nCPM)
- ZNF232 (zinc finger protein 232): (cell type enhanced, 29.0 nCPM)
- RPL17-C18orf32: (cell type enhanced, 11.3 nCPM)
- CCNC: (cell type enhanced, 361.1 nCPM)
- IRX4: (cell type enhanced, 45.1 nCPM)
- HEXIM2: (cell type enhanced, 164.0 nCPM)
- OSGEPL1: (cell type enhanced, 117.2 nCPM)
- FILIP1: (cell type enhanced, 728.4 nCPM)
- ANO5 (anoctamin 5): (group enriched, 469.5 nCPM)
- SNX32: (cell type enhanced, 108.3 nCPM)
- PANK1 (pantothenate kinase 1): (cell type enhanced, 95.7 nCPM)
- OARD1: (cell type enhanced, 496.5 nCPM)
- SIGLEC15: (cell type enhanced, 3.3 nCPM)
- SLC51A: (cell type enhanced, 112.4 nCPM)
- KLHL3: (cell type enhanced, 180.9 nCPM)
- FRY: (cell type enhanced, 901.4 nCPM)
- PALMD (palmdelphin): (cell type enhanced, 256.7 nCPM)
- KLC4: (cell type enhanced, 159.7 nCPM)
- PDP1: (cell type enhanced, 107.2 nCPM)
- NAPEPLD: (cell type enhanced, 87.9 nCPM)
- KCNJ4 (potassium inwardly rectifying channel subfamily J member 4): (cell type enhanced, 8.5 nCPM)
- NME6: (cell type enhanced, 75.8 nCPM)
- CAND2 (cullin associated and neddylation dissociated 2 (putative)): (cell type enhanced, 61.5 nCPM)
- EVI2A: (cell type enhanced, 45.3 nCPM)
- LHX4: (cell type enhanced, 24.3 nCPM)
- USHBP1: (cell type enhanced, 185.8 nCPM)
- CHERP: (cell type enhanced, 3.0 nCPM)
- KHNYN: (cell type enhanced, 122.8 nCPM)
- MFN2 (mitofusin 2): (cell type enhanced, 144.9 nCPM)
- ACOX2: (cell type enhanced, 28.6 nCPM)
- TIGD7: (cell type enhanced, 66.1 nCPM)
- SENP8: (cell type enhanced, 210.3 nCPM)
- SCN5A: (cell type enhanced, 229.0 nCPM)
- MYBL1: (cell type enhanced, 61.9 nCPM)
- ENSG00000111780: (cell type enhanced, 22.9 nCPM)
- ABHD8: (cell type enhanced, 254.7 nCPM)
- PFKM (phosphofructokinase, muscle): (cell type enhanced, 239.5 nCPM)
- THSD4 (thrombospondin type 1 domain containing 4): (cell type enhanced, 2233.4 nCPM)
- PKDREJ: (cell type enhanced, 4.4 nCPM)
- ADGRD1: (cell type enhanced, 196.1 nCPM)
- NAA11: (cell type enhanced, 25.8 nCPM)
- GCC1: (group enriched, 105.5 nCPM)
- PPP1R1C: (group enriched, 303.8 nCPM)
- PBLD: (cell type enhanced, 124.5 nCPM)
- CRYBA1: (cell type enhanced, 13.0 nCPM)
- MEP1B: (group enriched, 99.6 nCPM)
- AKAP13: (cell type enhanced, 2979.6 nCPM)
- ZNF235: (cell type enhanced, 148.0 nCPM)
- GTPBP8: (cell type enhanced, 140.8 nCPM)
- TSPEAR: (cell type enhanced, 30.2 nCPM)
- LRRC39: (cell type enhanced, 150.0 nCPM)
- ENSG00000289690: (cell type enhanced, 23.2 nCPM)
- ZSCAN26: (cell type enhanced, 1.4 nCPM)
- DNAAF3: (cell type enhanced, 99.5 nCPM)
- PDE1C: (cell type enhanced, 1733.9 nCPM)
- KCNJ2: (cell type enhanced, 106.8 nCPM)
- DLAT: (cell type enhanced, 206.4 nCPM)
- FLRT1: (cell type enhanced, 55.7 nCPM)
- CCR10: (cell type enhanced, 80.9 nCPM)
- PGM1: (cell type enhanced, 203.4 nCPM)
- AMOTL2 (angiomotin like 2): (cell type enhanced, 22.7 nCPM)
- TSPYL6: (cell type enhanced, 11.7 nCPM)
- SEMA6A: (cell type enhanced, 525.3 nCPM)
- ZNF790: (cell type enhanced, 100.2 nCPM)
- A2M: (cell type enhanced, 371.1 nCPM)
- AP4S1: (cell type enhanced, 448.9 nCPM)
- LGI4: (cell type enhanced, 128.0 nCPM)
- TWNK: (cell type enhanced, 14.9 nCPM)
- LRRC10 (leucine rich repeat containing 10): (group enriched, 4.1 nCPM)
- ZNF747: (cell type enriched, 26.2 nCPM)
- KLRG1: (cell type enhanced, 45.4 nCPM)
- GPR17: (group enriched, 76.6 nCPM)
- TDRD9: (cell type enhanced, 218.4 nCPM)
- MEI4 (meiotic double-stranded break formation protein 4): (cell type enhanced, 51.0 nCPM)
- GLIPR1L1: (cell type enhanced, 315.6 nCPM)
- CPNE5: (cell type enhanced, 144.4 nCPM)
- SMC6: (cell type enhanced, 308.7 nCPM)
- ADAM21: (cell type enhanced, 34.7 nCPM)
- ATXN1L: (cell type enhanced, 95.4 nCPM)
- CGGBP1: (cell type enhanced, 490.2 nCPM)
- PGM5: (cell type enhanced, 193.8 nCPM)
- HIF3A: (cell type enhanced, 251.9 nCPM)
- LMOD2: (group enriched, 141.5 nCPM)
- NFS1: (cell type enhanced, 19.0 nCPM)
- CLN8: (cell type enhanced, 2.0 nCPM)
- ENSG00000270299: (cell type enhanced, 1.4 nCPM)
- MRAS: (cell type enhanced, 126.9 nCPM)
- UBAP2L: (cell type enhanced, 313.0 nCPM)
- SH3TC2: (cell type enhanced, 53.4 nCPM)
- GRAMD1B: (cell type enhanced, 381.5 nCPM)
- EFCAB5: (group enriched, 146.4 nCPM)
- ARL14EPL: (cell type enhanced, 4.4 nCPM)
- EXTL1: (group enriched, 80.9 nCPM)
- ACACB: (cell type enhanced, 606.1 nCPM)
- SPATA31G1: (cell type enhanced, 30.2 nCPM)
- ENSG00000251184: (cell type enhanced, 13.5 nCPM)
- ZNF354C: (cell type enhanced, 30.1 nCPM)
- F5: (cell type enhanced, 163.8 nCPM)
- EDA: (cell type enhanced, 265.9 nCPM)
- PCDHGA1: (cell type enhanced, 13.2 nCPM)
- NOP16: (cell type enhanced, 86.7 nCPM)
- DNHD1 (dynein heavy chain domain 1): (cell type enhanced, 300.4 nCPM)
- VWC2: (cell type enhanced, 137.5 nCPM)
- ENSG00000282218: (cell type enhanced, 87.7 nCPM)
- MARCOL (MARCO like): (cell type enhanced, 36.3 nCPM)
- ST3GAL6: (cell type enhanced, 555.7 nCPM)
- KCNJ5: (cell type enhanced, 48.7 nCPM)
- SGO1: (cell type enhanced, 41.6 nCPM)
- ENSG00000267157: (cell type enriched, 1.0 nCPM)
- RYR2: (cell type enriched, 30129.5 nCPM)
- ZFPM2: (cell type enhanced, 842.6 nCPM)
- APCDD1L: (cell type enhanced, 15.0 nCPM)
- GGA3: (cell type enhanced, 153.4 nCPM)
- ADA: (cell type enhanced, 439.1 nCPM)
- CPVL: (cell type enhanced, 1565.1 nCPM)
- ACSS2: (cell type enhanced, 521.6 nCPM)
- EMILIN3: (group enriched, 31.5 nCPM)
- RASGRP3: (cell type enhanced, 245.1 nCPM)
- LYG2: (cell type enhanced, 37.6 nCPM)
- OR6C68: (cell type enriched, 5.0 nCPM)
- B3GALT2 (beta-1,3-galactosyltransferase 2): (cell type enhanced, 43.4 nCPM)
- SHOC1: (cell type enhanced, 363.2 nCPM)
- ACKR4: (cell type enhanced, 85.4 nCPM)
- ITGA9 (integrin subunit alpha 9): (cell type enhanced, 259.0 nCPM)

Gene class: Elevated expression in Cardiomyocytes (cell type)
